# pinocytosis (GO:0006907)

Organism: Homo sapiens
Source: miEAA, GO Annotations indirect mature

microRNAs (62):
hsa-miR-1252-3p hsa-miR-130a-3p hsa-miR-130b-3p hsa-miR-132-5p hsa-miR-141-5p hsa-miR-142-5p hsa-miR-15b-5p hsa-miR-16-5p hsa-miR-19a-3p hsa-miR-19b-3p hsa-miR-208a-5p hsa-miR-208b-5p hsa-miR-26b-5p hsa-miR-29a-3p hsa-miR-29c-3p hsa-miR-301a-3p hsa-miR-301b-3p hsa-miR-302a-3p hsa-miR-302b-3p hsa-miR-302c-3p hsa-miR-302d-3p hsa-miR-302e hsa-miR-3119 hsa-miR-3160-5p hsa-miR-320a-3p
hsa-miR-339-5p hsa-miR-340-5p hsa-miR-3646 hsa-miR-3666 hsa-miR-3691-3p hsa-miR-372-3p hsa-miR-373-3p hsa-miR-3942-5p hsa-miR-410-3p hsa-miR-4295 hsa-miR-451b hsa-miR-454-3p hsa-miR-4703-5p hsa-miR-497-3p hsa-miR-501-5p hsa-miR-5186 hsa-miR-518a-5p hsa-miR-519a-3p hsa-miR-519b-3p hsa-miR-519c-3p hsa-miR-520a-3p hsa-miR-520b-3p hsa-miR-520c-3p hsa-miR-520d-3p hsa-miR-520e-3p
hsa-miR-527 hsa-miR-5590-3p hsa-miR-562 hsa-miR-5692b hsa-miR-5692c hsa-miR-5697 hsa-miR-577 hsa-miR-580-5p hsa-miR-652-3p hsa-miR-6834-3p hsa-miR-8055 hsa-miR-98-5p
